Organism: Rattus norvegicus
Source: Gene Ontology annotations
Aspect: biological process
Evidence codes: ISO sequence orthology; ISS sequence or structural similarity

Genes annotated directly (2):
- Hyal3 (hyaluronidase 3): involved in, ISS; ISO
- Zp3 (zona pellucida glycoprotein 3): involved in, ISS; ISO

GO term: positive regulation of acrosomal vesicle exocytosis
Any process that activates or increases the frequency, rate or extent of acrosomal vesicle exocytosis.
Identifier: GO:2000368
Synonyms: positive regulation of acrosome exocytosis
Parent terms: is a positive regulation of calcium ion-dependent exocytosis; is a positive regulation of reproductive process; is a regulation of acrosomal vesicle exocytosis
Regulates: positively regulates acrosomal vesicle exocytosis
